Organism: Homo sapiens
Source: miEAA, miRTarBase mature

microRNAs (24):
hsa-miR-106b-5p, hsa-miR-519c-3p, hsa-miR-188-3p, hsa-miR-130b-3p, hsa-miR-1260a, hsa-miR-20a-5p, hsa-miR-3156-3p, hsa-miR-548az-5p, hsa-miR-106a-5p, hsa-miR-7-5p, hsa-miR-378a-3p, hsa-miR-93-5p, hsa-miR-526b-3p, hsa-miR-374b-3p, hsa-miR-519d-3p, hsa-miR-519a-3p, hsa-miR-6074, hsa-miR-1260b, hsa-miR-4524a-5p, hsa-miR-548t-5p, hsa-miR-20b-5p, hsa-miR-4524b-5p, hsa-miR-519b-3p, hsa-miR-17-5p

microRNA set: C3orf38
